Organism: Homo sapiens
Source: miEAA, GO Annotations indirect mature

microRNAs (304):
hsa-miR-4769-5p, hsa-miR-548ar-5p, hsa-miR-6739-5p, hsa-miR-6834-3p, hsa-miR-6817-5p, hsa-miR-4728-5p, hsa-miR-548ax, hsa-miR-6749-3p, hsa-miR-1236-5p, hsa-miR-204-5p, hsa-miR-3614-3p, hsa-miR-548ab, hsa-miR-6133, hsa-miR-142-5p, hsa-miR-211-5p, hsa-miR-1-3p, hsa-miR-744-5p, hsa-miR-197-3p, hsa-miR-4703-5p, hsa-miR-4667-3p, hsa-miR-3622b-5p, hsa-miR-6512-5p, hsa-miR-509-5p, hsa-miR-518c-5p, hsa-miR-193a-3p,
hsa-miR-4662b, hsa-miR-5688, hsa-miR-151a-5p, hsa-miR-527, hsa-miR-4700-3p, hsa-miR-873-5p, hsa-miR-4680-5p, hsa-miR-4432, hsa-miR-3136-3p, hsa-miR-7-5p, hsa-miR-513a-5p, hsa-miR-573, hsa-miR-4510, hsa-miR-3666, hsa-miR-766-5p, hsa-miR-19a-3p, hsa-miR-3907, hsa-miR-3173-3p, hsa-miR-6890-3p, hsa-miR-548i, hsa-miR-4257, hsa-miR-1228-3p, hsa-miR-3529-3p, hsa-miR-4638-5p, hsa-miR-144-5p,
hsa-miR-342-3p, hsa-miR-3616-5p, hsa-miR-552-3p, hsa-miR-122b-3p, hsa-miR-4306, hsa-miR-3124-5p, hsa-miR-676-3p, hsa-miR-6793-5p, hsa-miR-122-5p, hsa-miR-487b-5p, hsa-miR-6862-3p, hsa-miR-100-5p, hsa-miR-2116-3p, hsa-miR-3117-5p, hsa-miR-487a-5p, hsa-miR-495-3p, hsa-miR-3925-5p, hsa-miR-1321, hsa-miR-548a-5p, hsa-miR-8054, hsa-miR-6785-5p, hsa-miR-5192, hsa-miR-5196-5p, hsa-miR-1265, hsa-miR-6830-5p,
hsa-miR-5190, hsa-miR-559, hsa-miR-6894-5p, hsa-miR-4712-3p, hsa-miR-3120-3p, hsa-miR-493-3p, hsa-miR-6874-5p, hsa-miR-4418, hsa-miR-6893-3p, hsa-miR-548av-5p, hsa-miR-548h-5p, hsa-miR-1324, hsa-miR-509-3-5p, hsa-miR-5586-3p, hsa-miR-548o-5p, hsa-miR-4276, hsa-miR-6778-5p, hsa-miR-1184, hsa-miR-140-3p, hsa-miR-1227-3p, hsa-miR-6847-3p, hsa-miR-5006-3p, hsa-miR-9-5p, hsa-miR-193b-3p, hsa-miR-1229-3p,
hsa-miR-1287-5p, hsa-miR-4765, hsa-miR-4436a, hsa-miR-6796-3p, hsa-miR-3064-3p, hsa-miR-6509-5p, hsa-miR-181c-3p, hsa-miR-148b-3p, hsa-miR-548ae-5p, hsa-miR-19b-3p, hsa-miR-7155-3p, hsa-miR-6837-5p, hsa-miR-4764-5p, hsa-miR-6127, hsa-miR-106a-3p, hsa-miR-4647, hsa-miR-7849-3p, hsa-miR-548aq-5p, hsa-miR-454-3p, hsa-miR-6832-3p, hsa-miR-4739, hsa-miR-506-5p, hsa-let-7c-5p, hsa-miR-4716-5p, hsa-miR-3605-5p,
hsa-miR-7-1-3p, hsa-miR-6124, hsa-miR-4747-5p, hsa-miR-589-5p, hsa-miR-299-3p, hsa-miR-3916, hsa-miR-339-5p, hsa-miR-3912-5p, hsa-miR-6891-5p, hsa-miR-26b-5p, hsa-miR-4529-5p, hsa-miR-504-3p, hsa-miR-4644, hsa-miR-297, hsa-miR-4769-3p, hsa-miR-301b-3p, hsa-miR-4446-5p, hsa-miR-30a-3p, hsa-miR-30e-3p, hsa-miR-376a-3p, hsa-miR-518a-5p, hsa-miR-5590-3p, hsa-miR-4261, hsa-miR-320a-3p, hsa-miR-7847-3p,
hsa-miR-3977, hsa-miR-6852-3p, hsa-miR-6511b-3p, hsa-miR-5692b, hsa-miR-4491, hsa-miR-4426, hsa-miR-583, hsa-miR-548l, hsa-miR-375-3p, hsa-miR-7843-3p, hsa-miR-548ad-5p, hsa-miR-548d-5p, hsa-miR-544a, hsa-miR-1470, hsa-miR-4437, hsa-miR-6809-5p, hsa-miR-488-5p, hsa-miR-30a-5p, hsa-miR-7156-3p, hsa-miR-6779-3p, hsa-miR-425-5p, hsa-miR-548j-5p, hsa-miR-4646-3p, hsa-miR-4755-5p, hsa-miR-6797-5p,
hsa-miR-155-5p, hsa-miR-1233-5p, hsa-miR-3153, hsa-miR-548ao-5p, hsa-miR-3135b, hsa-miR-7154-3p, hsa-miR-6812-3p, hsa-miR-4531, hsa-miR-152-3p, hsa-miR-198, hsa-miR-4657, hsa-miR-8083, hsa-miR-765, hsa-miR-7845-5p, hsa-miR-1255b-2-3p, hsa-miR-3919, hsa-miR-301a-3p, hsa-miR-130b-3p, hsa-miR-7977, hsa-miR-548ap-5p, hsa-miR-508-3p, hsa-miR-3190-5p, hsa-miR-451a, hsa-miR-548ak, hsa-miR-545-3p,
hsa-miR-6859-5p, hsa-miR-130a-3p, hsa-miR-4275, hsa-miR-7113-5p, hsa-miR-548p, hsa-miR-5681a, hsa-miR-4430, hsa-miR-7976, hsa-miR-409-5p, hsa-miR-6883-5p, hsa-miR-3187-3p, hsa-miR-30d-3p, hsa-miR-6130, hsa-miR-211-3p, hsa-miR-4756-5p, hsa-miR-3909, hsa-miR-4742-5p, hsa-miR-567, hsa-miR-5580-5p, hsa-miR-6881-5p, hsa-miR-6507-3p, hsa-miR-95-5p, hsa-miR-548bb-5p, hsa-miR-4648, hsa-miR-4469,
hsa-miR-1307-3p, hsa-miR-4524b-3p, hsa-miR-148a-3p, hsa-miR-2115-3p, hsa-miR-149-3p, hsa-miR-27b-3p, hsa-miR-5692c, hsa-miR-6733-5p, hsa-miR-4786-3p, hsa-miR-548y, hsa-miR-4685-5p, hsa-miR-374b-5p, hsa-miR-6129, hsa-miR-3914, hsa-miR-4633-3p, hsa-miR-27b-5p, hsa-miR-759, hsa-miR-2355-3p, hsa-miR-3942-5p, hsa-miR-548w, hsa-miR-4795-5p, hsa-miR-4756-3p, hsa-miR-623, hsa-miR-3125, hsa-miR-302f,
hsa-miR-4267, hsa-miR-548b-5p, hsa-miR-6835-5p, hsa-miR-6783-5p, hsa-miR-26a-5p, hsa-miR-6784-3p, hsa-miR-93-3p, hsa-miR-331-5p, hsa-miR-324-3p, hsa-miR-6511a-3p, hsa-miR-548an, hsa-miR-196a-5p, hsa-miR-1249-5p, hsa-miR-6500-5p, hsa-miR-4295, hsa-miR-185-5p, hsa-miR-653-3p, hsa-miR-4433b-5p, hsa-miR-4779, hsa-miR-369-3p, hsa-miR-370-3p, hsa-miR-328-3p, hsa-miR-1304-3p, hsa-miR-520d-5p, hsa-miR-4496,
hsa-miR-6748-5p, hsa-miR-548at-5p, hsa-miR-7-2-3p, hsa-miR-374a-5p, hsa-miR-561-5p, hsa-miR-5590-5p, hsa-miR-6759-5p, hsa-miR-548ay-5p, hsa-miR-124-3p, hsa-miR-524-5p, hsa-miR-764, hsa-miR-4654, hsa-miR-548au-5p, hsa-miR-6516-3p, hsa-miR-548k, hsa-miR-21-3p, hsa-miR-6882-3p, hsa-miR-539-5p, hsa-miR-5000-3p, hsa-miR-3652, hsa-miR-548am-5p, hsa-miR-27a-3p, hsa-miR-1285-5p, hsa-miR-516b-5p, hsa-miR-4272,
hsa-miR-548as-5p, hsa-miR-4697-3p, hsa-miR-548c-5p, hsa-miR-6880-5p

microRNA set: phagosome maturation (GO:0090382)
